lima bean arrest WBPhenotype:0000361
Caenorhabditis elegans, WormEnrichr library Phenotypes WormBase 2018

Set type: genes associated with a phenotype

Genes (27):
- emb-23
- his-25 (Histone H3)
- his-26 (Histone H4)
- his-14 (Histone H4)
- emb-17
- emb-31
- his-13 (Histone H3)
- emb-28
- his-10 (Histone H4)
- emb-32
- his-42 (Histone H3)
- emb-26
- emb-3
- emb-7
- emb-18
- fzr-1 (Fizzy-related protein homolog)
- emb-13
- evl-20 (ADP-ribosylation factor-like protein 2)
- emb-34
- his-9 (Histone H3)
- div-1 (DNA polymerase alpha subunit B)
- emb-2
- cdl-1 (Histone RNA hairpin-binding protein)
- emb-35
- emb-5 (Suppressor of Ty 6 homolog)
- emb-4 (AAA_12 domain-containing protein;DNA2/NAM7 helicase-like C-terminal domain-containing protein;Intron-binding protein aquarius)
- emb-22
